Gene set: HIF1A-AS1
Species: Homo sapiens
Database: Enrichr library lncHUB lncRNA Co-Expression
Set type: genes whose expression correlates most with the named gene across public RNA-seq samples
Resource: https://amp.pharm.mssm.edu/lnchub/

Genes (100):
TMOD3, KRT75, PPP4R1, FAT2, TENM2, WDR44, DUSP7, EIF4G1, LUZP1, CDC42BPB, IGF2R, LIMA1, KRT6A, MAPK6, FHIP1A, CPSF2, NCKAP1, KRT5, CDH3, IFFO2, EXOC5, EXOC6B, GJB6, ZNF699, SPTLC1,
MINK1, TP63, GSDMC, FSCN1, DSC3, BNC1, ITGAV, MAPKBP1, AP4E1, KRT6B, PKP1, DYNC1H1, BMAL2, SNAPC1, POTEE, CLIP1, SPDYA, DENND2C, LAMB3, ZFP91-CNTF, BICD2, SACK1G, SACK1A, RPEL1, CARD6,
SLC10A6, TSC22D2, PCYT1A, ASCC3, RAB10, CERS3, NIPAL4, ULBP3, ITGA6, DSG3, KRT6C, MICALL1, CSNK1A1L, TNFAIP1, ENTPD7, DSP, AHNAK2, EIF2S1, PTGFRN, TCAF2C, PERP, ATP2A2, CDCP1, ATP10D, SACK1B,
CAB39, CORO1C, CD109, HIF1A, SLC2A1, KRT14, ZFP91, CLCA2, C10orf55, DIP2B, PPP2R5E, KRT76, PGAM4, ANKUB1, DSC2, HARBI1, SERPINB5, GJB2, SOWAHC, PANX1, HIVEP2, NECTIN1, CAMSAP1, MTPN, CSNK2A3
